AG 045572
Homo sapiens, Probes & Drugs

Targets (4):
- FPR1 (formyl peptide receptor 1): cellular pActivity 5.22
- GNRHR (gonadotropin releasing hormone receptor): allosteric modulator, antagonist; biochemical pActivity 8.0; cellular pActivity 7.72
- GPR119 (G protein-coupled receptor 119): cellular pActivity 5.35
- GPR183 (G protein-coupled receptor 183): cellular pActivity 5.42
